Organism: Homo sapiens
Source: Gene Ontology annotations
Aspect: molecular function
Evidence codes: IEA electronic annotation

Genes annotated directly (1):
- PTH: enables, IEA

GO term: parathyroid hormone receptor binding
Binding to a parathyroid hormone receptor.
Identifier: GO:0031856
Parent terms: is a G protein-coupled receptor binding
Child terms with annotated genes: type 1 parathyroid hormone receptor binding (1)
